Organism: Homo sapiens
Source: Harmonizome dataset GO Biological Process Annotations
Set type: biological process
Association: gene-biological process associations from curated gene annotations
Measurement: association by literature curation

Genes (19):
SAMHD1, NTHL1, DERA, NUDT16, MUTYH, NT5M, NUDT1, MBD4, TDG, UNG, ADA, NT5C, OGG1, NUDT15, DUT, MPG, NUDT18, SMUG1, PGM2

Gene list: deoxyribose phosphate catabolic process
The chemical reactions and pathways resulting in the breakdown of deoxyribose phosphate, the phosphorylated sugar 2-deoxy-erythro-pentose. (Gene Ontology, GO_0046386)
Link: http://amigo.geneontology.org/amigo/term/GO:0046386
